cytokine receptor activity
Homo sapiens, Harmonizome dataset GO Molecular Function Annotations 2015

Combining with a cytokine and transmitting the signal from one side of the membrane to the other to initiate a change in cell activity. (Gene Ontology, GO_0004896)

Link: http://amigo.geneontology.org/amigo/term/GO:0004896
Set type: molecular function

Genes (89):
CCR5, CSF3R, CXCR4, CXCR2, IL18R1, IL12RB1, IL7R, CCR10, IL17RC, IL12RB2, IL5RA, IL4R, IL36R, EPOR, IL13RA1, IFNLR1, GFRA2, IL33R, ACKR4, IL27RA, IL6R, CCR9, IL2RA, IL2RB, CXCR6,
CCR7, IL12B, CCRL2, IL31RA, GPR17, IL6ST, IL20RB, IL22RA2, IL1RAP, IFNAR1, IL2RG, IL15RA, GFRA4, IL10RB, OSMR, IFNGR1, IL20RA, CCR3, IL1R1, CMKLR1, IL17RE, CNTFR, CD44, IL11RA, IL17RA,
XCR1, PRLR, IFNGR2, CCR8, IL13RA2, IL21R, IFNAR2, LIFR, IL1RAPL2, IL10RA, MPL, GHR, IL23R, CCR4, GPR75, LEPR, IL3RA, EBI3, CXCR1, CCR1, IL17RB, CX3CR1, RGR, CXCR5, IL17RD,
CD74, IL1R2, FLT3, CXCR3, IL22RA1, ACKR3, GFRA1, CCR2, CSF2RA, ACKR2, IL9R, CCR6, F3, CSF2RB
